Organism: Homo sapiens
Source: Gene Ontology annotations
Aspect: biological process
Evidence codes: IBA biological aspect of ancestor; IEA electronic annotation; ISS sequence or structural similarity

Genes annotated directly (3):
- ADRA1A (adrenoceptor alpha 1A): involved in, ISS
- NPS (neuropeptide S): involved in, IBA
- SCN5A (sodium voltage-gated channel alpha subunit 5): involved in, ISS

Genes annotated directly: involved in, IEA (4):
SLC9A1, TAC1, TACR1, TNF

Further genes annotated to more specific terms (2):
- GBA1 (glucosylceramidase beta 1)
- TRPM4 (transient receptor potential cation channel subfamily M member 4)

GO term: positive regulation of action potential
Any process that activates or increases the frequency, rate or extent of action potential creation, propagation or termination. This typically occurs via modulation of the activity or expression of voltage-gated ion channels.
Identifier: GO:0045760
Synonyms: up regulation of action potential; up-regulation of action potential; upregulation of action potential
Parent terms: is a positive regulation of biological process; is a regulation of action potential
Regulates: positively regulates action potential
Child terms with annotated genes: positive regulation of atrial cardiac muscle cell action potential (1); positive regulation of neuronal action potential (1)
